Gene list: ephrin receptor activity (GO:0005003)
Species: Danio rerio
Database: FishEnrichr library GO Molecular Function 2018
Set type: genes annotated to a Gene Ontology molecular function

Genes (19):
ephb6 ephb3 epha2a epha7 LOC100329589 epha2b epha4b epha4a ephb4b ephb3a epha6 ephb2b epha8 ek1 ephb2a epha4l ephb4a epha3 ephb1
